microRNA set: RP11-44D19.1
Species: Homo sapiens
Database: miEAA, NPInter precursor

microRNAs (2):
- hsa-mir-137
- hsa-mir-107
